# protein delipidation

Organism: Gallus gallus
Source: Gene Ontology annotations
Aspect: biological process
Evidence codes: ISS sequence or structural similarity

The breakage of covalent bonds to detach lipid groups from a protein.

Genes annotated directly (1):
- ATG4A (autophagy related 4A cysteine peptidase): involved in, ISS

Identifier: GO:0051697
Parent terms: is a protein modification process
